Phenotype: abnormal RNA stability
Species: Schizosaccharomyces pombe
Database: PomBase single-locus phenotype annotations
Description: A cell phenotype in which RNA stability is abnormal. RNA molecules may be more or less likely to degrade over a given time period than in wild type. Total RNA or a specific RNA, such as the mRNA transcribed from a gene of interest, may be affected.
Identifier: FYPO:0003038
Synonyms: altered RNA stability
Parent terms: is a abnormal cell phenotype
Child terms with annotated genes: decreased RNA stability during cellular response to UV (2)

Genes whose perturbation gives this phenotype (2):
- csx1 (RNA-binding protein Csx1): csx1delta (deletion, cell growth assay) PMID:14633985
- sty1 (mitogen-activated protein kinase Sty1): sty1delta (deletion, cell growth assay) PMID:14633985

Further genes annotated to more specific terms (1):
uvi15
